# ADM2

Organism: Homo sapiens
Source: miEAA, miRTarBase mature

microRNAs (48):
- hsa-miR-4296
- hsa-miR-3135b
- hsa-miR-4726-3p
- hsa-miR-3652
- hsa-miR-454-3p
- hsa-miR-3666
- hsa-miR-4721
- hsa-miR-6736-3p
- hsa-miR-130b-3p
- hsa-miR-4446-3p
- hsa-miR-6721-5p
- hsa-miR-6778-3p
- hsa-miR-106a-3p
- hsa-miR-26b-5p
- hsa-miR-4322
- hsa-miR-301a-3p
- hsa-miR-4741
- hsa-miR-652-3p
- hsa-miR-660-3p
- hsa-miR-1304-3p
- hsa-miR-631
- hsa-miR-134-3p
- hsa-miR-1281
- hsa-miR-4265
- hsa-miR-1245a
- hsa-miR-216a-5p
- hsa-miR-6722-5p
- hsa-miR-26a-5p
- hsa-miR-4465
- hsa-miR-7974
- hsa-miR-301b-3p
- hsa-miR-6787-3p
- hsa-miR-6513-3p
- hsa-miR-122-5p
- hsa-miR-345-5p
- hsa-miR-1297
- hsa-miR-3661
- hsa-miR-4485-5p
- hsa-miR-4430
- hsa-miR-4675
- hsa-miR-1915-3p
- hsa-miR-8079
- hsa-miR-504-3p
- hsa-miR-130a-3p
- hsa-miR-6840-3p
- hsa-miR-4295
- hsa-miR-6764-5p
- hsa-miR-6890-3p
